NKAIN1 (Homo sapiens): relations recorded in curated interaction databases

NKAIN1 interacts with ABCA3 (BioGRID) [PMID 33961781]; ABCC10 (BioGRID) [PMID 33961781]; ABCD4 (BioGRID) [PMID 33961781]; ADCY6 (BioGRID) [PMID 33961781]; ADGRL1 (BioGRID) [PMID 33961781]; ANO6 (BioGRID) [PMID 33961781]; ATP11C (BioGRID) [PMID 33961781]; ATP12A (BioGRID) [PMID 33961781]; ATP13A2 (BioGRID) [PMID 33961781]; ATP8B2 (BioGRID) [PMID 33961781]; BTN2A2 (BioGRID) [PMID 33961781]; C1orf43 (BioGRID) [PMID 33961781]; C3orf33 (BioGRID) [PMID 33961781]; CGRRF1 (BioGRID) [PMID 33961781]; CLCN7 (BioGRID) [PMID 33961781]; CNNM1 (BioGRID) [PMID 33961781]; CYB5R1 (BioGRID) [PMID 33961781]; DHRS3 (BioGRID) [PMID 33961781]; ENTREP3 (BioGRID) [PMID 33961781]; EPHX1 (BioGRID) [PMID 33961781]; FADS1 (BioGRID) [PMID 33961781]; FZD2 (BioGRID) [PMID 33961781]; FZD6 (BioGRID) [PMID 33961781]; GHDC (BioGRID) [PMID 33961781]; GJA1 (BioGRID) [PMID 33961781].
NKAIN1 interacts with GP1BB (BioGRID) [PMID 33961781]; GPR89A (BioGRID) [PMID 33961781]; GPR89B (BioGRID) [PMID 33961781]; KCNJ8 (BioGRID) [PMID 33961781]; LCLAT1 (BioGRID) [PMID 33961781]; LPAR3 (BioGRID) [PMID 33961781]; LRRC8A (BioGRID) [PMID 33961781]; LRRC8D (BioGRID) [PMID 33961781]; LRRC8E (BioGRID) [PMID 33961781]; MACO1 (BioGRID) [PMID 33961781]; MBTPS2 (BioGRID) [PMID 33961781]; PARP16 (BioGRID) [PMID 33961781]; PIGO (BioGRID) [PMID 33961781]; PLPPR3 (BioGRID) [PMID 33961781]; PNPLA6 (BioGRID) [PMID 33961781]; PXMP2 (BioGRID) [PMID 33961781]; RETSAT (BioGRID) [PMID 33961781]; SLC12A4 (BioGRID) [PMID 33961781]; SLC12A6 (BioGRID) [PMID 33961781]; SLC12A9 (BioGRID) [PMID 33961781]; SLC15A4 (BioGRID) [PMID 33961781]; SLC27A2 (BioGRID) [PMID 33961781]; SLC27A3 (BioGRID) [PMID 33961781]; SLC27A6 (BioGRID) [PMID 33961781]; SLC44A1 (BioGRID) [PMID 33961781].
NKAIN1 interacts with SLC47A1 (BioGRID) [PMID 33961781]; SLC4A2 (BioGRID) [PMID 33961781]; SMPD2 (BioGRID) [PMID 33961781]; SNX14 (BioGRID) [PMID 33961781]; SREBF2 (BioGRID) [PMID 33961781]; TAP2 (BioGRID) [PMID 33961781]; TMEM179B (BioGRID) [PMID 33961781]; TMEM219 (BioGRID) [PMID 33961781]; TMEM39B (BioGRID) [PMID 33961781]; TMEM63A (BioGRID) [PMID 33961781]; TMEM63B (BioGRID) [PMID 33961781]; TRPM4 (BioGRID) [PMID 33961781]; TRPM7 (BioGRID) [PMID 33961781]; TUSC3 (BioGRID) [PMID 33961781]; ZDHHC9 (BioGRID) [PMID 33961781].